mmu-miR-464
Mus musculus, RegNetwork

Targets (230):
Mindy1 Dcun1d4 Tmem131 Dipk2a Brd7 Terf1 Azin1 Tpbg Osgin2 Klf10 Ppp1r1a Arhgef5 Atp6v0b Zfp207 Col19a1 Atp7a Ccz1 AW554918 Ank1 Xpo1 Irs1 Scube2 Slc39a6 Scrg1 Tfeb
Deptor Stau2 Rbm8a Klhdc1 Slc16a13 Fam241a Spink8 Lsmem1 Ppp1r21 Stx16 Cracd Zrsr2 Itch Rdh10 Plac8 Mpc2 Ppp1r16b Smarcd2 Cenpo Akap7 Ubap1 Serpina3b Lrrc51 Lhcgr Hoxa4
Pla2g3 Boc Spata31e3 Satb2 Dut Mtcp1 Tle1 Pxylp1 Rce1 Gtpbp2 Lim2 Rbm7 Fsd2 Igsf9 Grb14 Spry1 Srgap3 Stra6 Dpp8 Supt20 Wdr33 Mcfd2 Gga1 Gbe1 Bcor
Minar2 Dag1 Rbm4b Ubald1 Sertad1 Glud1 Lrrc57 Cdc14a Kif18a Bbx Lrrk1 Adh4 Gm1587 Sh3bp5l Abhd15 BC017647 Rnf103 Itfg1 Rab15 Yif1a Mad2l1 Npm1 Efs Cacna1g Melk
Pfn4 Mstn Afdn Rwdd3 Nfkbil1 Pygo1 Adamts6 Zfp866 2410022M11Rik Cxcl9 Tspan17 Krt28 Cd28 Ndp Adamts5 Rnf19a Unc45b Nell1 Adck1 Lrrc52 Brinp3 Vim Lhx9 Mb21d2 Zfp410
Hscb U2af1 Ncmap Ttc28 Yipf3 Gm904 Trpc3 Zfp90 Slc25a20 Dusp4 Mnt Topors Slc39a10 Def6 Cpa6 Snx14 Zbtb21 Fosl2 Chn2 Ptges3 Snx7 Asb4 Brpf1 Gdf15 Cct4
Rngtt Izumo1r Cdkn1c Nova2 Arrdc4 Mepce Plin2 Ubr3 Fap Mitf Hsf2 Zfp28 Saraf Pear1 Fabp5 Naxe Phf20l1 Washc5 Asph Pdcd10 Camp 4930503L19Rik Caap1 Krt9 Rbp4
Dpy30 Rhag Rap1gds1 Ube2s Ppbp Tnc Tshz1 Ntrk3 Ssu2 Efl1 Tbpl1 Plekhm3 5730455P16Rik Srrm2 Zfp655 Tspan7 Pdgfrb Hemk1 Tnfrsf1a Uts2b Aifm3 Clec4f Marchf9 Pah Tm9sf4
Lmbrd2 Pus7 Naga Efemp1 Gm527 Nfyb Lrrtm3 Herc3 Ctnnb1 Tmem9b Scai Axin2 Usp19 Aldh1a1 Akap17b Actn1 R3hdm2 Trp53bp1 Plcxd3 Rp1 Tlk2 Pspc1 Zc3h10 Pid1 Mipol1
Irf9 Glb1 Ccar1 Hif1an Magi3
